TLDc domain containing (TLDC)
Homo sapiens, HGNC gene groups

The TLDc domain is a highly conserved protein motif present in several mammal proteins that share a protective function against oxidative stress. References: PMID:28707022.

Identifier: HGNC group 2055

Members (7):
IFI44, IFI44L, MEAK7, NCOA7, OXR1, TBC1D24, TLDC2
